Organism: Homo sapiens
Source: Harmonizome dataset PFOCR Pathway Figure Associations 2023
Set type: pathway

Genes (21):
- POSTN (periostin)
- RPS17 (ribosomal protein S17)
- VCP (valosin containing protein)
- RPL4 (ribosomal protein L4)
- MAP2 (microtubule associated protein 2)
- SDHA (succinate dehydrogenase complex flavoprotein subunit A)
- AGT (angiotensinogen)
- NDUFS1 (NADH:ubiquinone oxidoreductase core subunit S1)
- SLC5A3 (solute carrier family 5 member 3)
- ATP1B1 (ATPase Na+/K+ transporting subunit beta 1)
- EEF1A1 (eukaryotic translation elongation factor 1 alpha 1)
- DYNC1H1 (dynein cytoplasmic 1 heavy chain 1)
- MYH9 (myosin heavy chain 9)
- RPS16 (ribosomal protein S16)
- CKAP4 (cytoskeleton associated protein 4)
- MYO1C (myosin IC)
- ATP6V1E1 (ATPase H+ transporting V1 subunit E1)
- RPS4X (ribosomal protein S4 X-linked)
- EEF1G (eukaryotic translation elongation factor 1 gamma)
- SPTBN1 (spectrin beta, non-erythrocytic 1)
- RPL11 (ribosomal protein L11)

Gene list: PMC3040416__F3
Proteins oxidized by extracellular EhCySS control cell signaling and morphology (Pathway Figure Optical Character Recognition, )
Study: PMC3040416
Link: https://pfocr.wikipathways.org/figures/PMC3040416__F3.html
